# DPF1 (double PHD fingers 1)

Organism: Homo sapiens
Source: ChEA3 tissue library, prostate
Content: genes co-expressed with the factor in samples of this tissue

Co-expressed genes (300):
RP11-1348G14.1, ZNF530, HAUS8, AC012454.4, FCRL2, RP5-859M6.1, RP5-994D16.11, RP11-2I17.1, AC005752.10, GSDMA, TERB2, FAM86C2P, RASGRP4, VENTXP4, ZIM3, MMACHC, GJD4, RP13-130D24.1, DSTNP2, TMPRSS3, SCNM1, TUBD1, LINC00933, VWA5B1, FSD1,
CCNB3P1, RIPPLY3, UBXN11, AK7, TMEM221, DDX11L1, TMEM53, RP3-476K8.4, SLC9B1, CCDC18, CTB-167G5.6, CAGE1, PUSL1, KLRG1, PIK3CD, RP11-182I10.1, LRRC47, RP11-462B18.1, ARL11, RPS26P15, APOC1P1, GBA1LP, CIMIP5, MECR, RPEP3,
GPR83, OTUD6A, PNPLA1, BSND, TMEM210, BNIP3P37, NAP1L4P1, RP11-231P20.5, INKA2, FUT1, CIMAP2, ISG20L2, RP11-680E19.1, MADCAM1, RP11-4K3__A.3, PRDM14, ZBTB3, ACTG1P9, ANKRD55, CYP21A1P, RP11-182I10.2, MED18, GPN2, PRDX3P2, TMPRSS11B,
RP11-762H8.2, INHBE, LLNLF-187D8.1, RP1-125I3.4, SLC2A14, FNDC7, RP11-15G8.1, DDX11L16, SNTG1, FTH1P22, UBIAD1, RP4-803A2.2, SLC2A3P2, PTGIR, RP11-435I10.4, EIF2S2P5, XKR8, ELMOD1, TSEN15P2, SLIRP-OT1, SLC25A19, CCDC27, ACP7, IGHVII-28-2, RP4-641G12.3,
NOC2LP2, UTS2, AUNIP, OR6K1P, CA6, SIAH3, MRTO4, RP11-335E14.1, TMA16P2, KCNAB2, MYCBP, PANO1, SMAP2, RP5-1155K23.4, MORN3, RPS15AP6, SDHAF4, PAX4, AL445183.1, ACTG1P20, KRT18P57, GDPD2, A3GALT2, MYBPC3, MAP3K15,
CEP19, RP11-44F14.1, FCRL1, NPAP1P2, SLC7A9, NDE1P2, METTL6, DNAH10OS, RP11-175P13.3, HMGN2P17, TYRO3, RP4-730K3.3, FCRL6, DYDC1, NADK, HSD3BP4, COA7, LLNLF-173C4.1, SMIM12, PADI4, CD300LD, ZDHHC18, UBE2V2P3, IL6R, SLC52A1,
RP11-29H23.5, RP11-201O14.1, RP11-460I13.6, CPLX4, ATP1B4, PADI2, GAPDHP33, CNR2, RP4-713B5.2, RPS6KA1, RP5-994D16.12, DLGAP3, MAPDA, DNAI3, SASS6, ALG6, AL365202.1, RP11-531F16.3, GARIN2, RP11-5P18.1, TTBK1, RP11-99A14.1, GPATCH3, FGR, ALKBH4,
VRTN, HTR3B, C1orf50, TTC24, CTD-2369P2.10, PGAM1P11, RP11-163G10.2, DNAAF6, RP1-134O19.3, USH1G, RP1-39G22.4, RP11-487E1.2, FAM181B, ZNF736P9Y, RUNX3, CRX, TSLIG1, ARHGAP42P4, RP11-272L13.4, MPL, ORAI1, FAAP20, RP3-477M7.5, RP4-789D17.4, LLNLF-173C4.2,
RPS26P6, RP11-426L16.10, MPP4, GAPDHP72, SWSAP1, UNC45B, SEC63P1, RPL5P4, L1TD1, LRRD1, MCOLN2, C12orf43, RP5-849H19.2, FOXI3, HORMAD1, MIOX, C1orf52, TNFRSF1B, MNDA, DOCK8-AS1, OXCT2P1, HSD3BP5, TAF1L, UBE2L5, LGALS14,
TIPE2, CEP41, CLCN3P1, AGMAT, WDR83, TCF24, DFFA, RP4-665N4.4, KIF19, THEMIS2, CDNF, DFFB, MRPS17P1, PYHIN1, IARS2P1, HSPE1P25, IRGM, INSL3, DYNLT5, RP4-717I23.2, PGA3, S100A5, SLC25A53, TLCD3B, SPACA7,
RP11-446E24.4, LRRC10, RP11-430G17.1, PRAMEF1, BHMT, THEM5, TMPRSS11BNL, RP11-132G19.3, CSF3R, RP4-631H13.6, RP11-403I13.10, AARD, RP11-293K19.1, B3GALT1, AKR1B10P2, FCGR1CP, AIM2, CYB561D1, RP11-496H15.2, RP5-1065J22.2, S100A9, E2F2, RP11-363H12.1, CELA2B, PPP1R8P1,
HMGB3P9, TMPRSS12, MT2P1, KCTD19, CTD-2547L16.3, BTBD6P1, GINS3, CD3G, RP11-272L13.2, RP11-597G23.1, PINLYP, RP11-558F24.2, CD1C, FAM76A, UBE2V2P4, RRP1, RP11-347J14.4, RP11-190A12.7, DDX11L9, CD1B, RP11-384B12.2, CMB9-22P13.1, VHLL, RAD1P2, C2orf80
